Organism: Homo sapiens
Source: miEAA, miRTarBase mature

microRNAs (6):
hsa-miR-155-5p, hsa-miR-16-5p, hsa-miR-186-3p, hsa-miR-26b-5p, hsa-miR-635, hsa-miR-6774-5p

microRNA set: HTRA1
